# negative regulation of endothelial cell proliferation

Organism: Homo sapiens
Source: Harmonizome dataset GO Biological Process Annotations 2023
Set type: biological process
Association: gene-biological process associations from curated gene annotations
Measurement: association by literature curation

Any process that stops, prevents, or reduces the rate or extent of endothelial cell proliferation. (Gene Ontology, GO_0001937)

Genes (38):
AIMP1, ALOX5, APOE, APOH, ATOH8, ATP5F1A, ATP5IF1, CAV1, CAV2, CCL2, CNMD, COL4A3, DLL4, FLT1, GDF2, GHRL, IL12A, IL12B, KRIT1, MEF2C, MEN1, MMRN2, NF1, NGFR, NR2F2,
PDCD10, PPARG, PRL, PTPRM, RGCC, SORD, SPARC, STAT1, SULF1, SYNJ2BP, THBS1, TNMD, VASH1

Link: http://amigo.geneontology.org/amigo/term/GO_0001937
